5447-37-0
Homo sapiens, DSigDB

Evidence: kinase inhibitor profiling, Roche panel

Targets (3):
- PIM3 (Pim-3 proto-oncogene, serine/threonine kinase): Ki 7.94328 nM
- DYRK1A (dual specificity tyrosine phosphorylation regulated kinase 1A): Ki 6.30957 nM
- DYRK3 (dual specificity tyrosine phosphorylation regulated kinase 3): Ki 10.0 nM
